Organism: Homo sapiens
Source: Enrichr library Rummagene signatures
Set type: gene sets mined from supplementary tables of open-access papers
Resource: https://rummagene.com/

Labelled down (21):
USP43 SLC25A53 NEBL KHDC1L OSTN ARHGAP5 F3 OR4L1 SLC6A9 AKAP12 VSTM4 CYP2E1 RAB36 MAP6 RBMS3 ANK1 BMP2 MAFF HSPA1L KHDC1 LONRF2

Set: PMC3457980-pone.0046251.s010.docx-0-Supplementary Table S3 Commonly Identified DEGs After FUS EWS Or TAF15 Knock-Down 3
Study: PMC3457980
